endochondral ossification
Danio rerio, ZFIN single-gene phenotypes, by affected structure or process

Replacement ossification wherein bone tissue replaces cartilage.

Identifier: GO:0001958
Parent terms: is a replacement ossification; part of endochondral bone morphogenesis
Aspect: biological process

Genes whose perturbation gives this phenotype (15):
- col11a2 (collagen, type XI, alpha 2): (disrupted) WT + MO1-col11a2 ZDB-PUB-090731-13
- fam20b (FAM20B glycosaminoglycan xylosylkinase): (premature) fam20b<b1127/b1127> (TU) ZDB-PUB-070625-12
- gba1 (glucosylceramidase beta 1): (decreased occurrence) WT + MO2-gba1 ZDB-PUB-141019-3; (decreased occurrence) gba1<sa1621/sa1621> ZDB-PUB-141019-3
- gpc4 (glypican 4): (disrupted) gpc4<hi1688Tg/hi1688Tg>; ir937Tg ZDB-PUB-161203-3
- ihha (Indian hedgehog signaling molecule a): (decreased occurrence) ihha<hu2131/hu2131> ZDB-PUB-091120-45
- ptch1 (patched 1): (premature) ptch1<tj222/tj222> ZDB-PUB-091120-45
- ptch2 (patched 2): (premature) ptch2<hu1602/hu1602> ZDB-PUB-091120-45
- rnf2 (ring finger protein 2): (decreased process quality) rnf2<ibl30/ibl30> ZDB-PUB-130927-13; (decreased process quality) rnf2<ibl31/ibl31> ZDB-PUB-130927-13
- spp1 (secreted phosphoprotein 1): (decreased process quality) WT + CRISPR1-spp1 + CRISPR2-spp1 ZDB-PUB-140317-6; (decreased process quality) WT + CRISPR1-spp1 ZDB-PUB-140317-6; (decreased process quality) WT + CRISPR2-spp1 ZDB-PUB-140317-6
- sufu (suppressor of fused homolog (Drosophila)): (premature) sufu<tm146d/tm146d> ZDB-PUB-091120-45
- trpm7 (transient receptor potential cation channel, subfamily M, member 7): (predisplaced growth) trpm7<j124e1/j124e1> ZDB-PUB-050413-15
- wls (Wnt ligand secretion mediator): (disrupted) wls<c186/c186>; ir937Tg ZDB-PUB-161203-3
- wnt5b (wingless-type MMTV integration site family, member 5b): (disrupted) wnt5b<hi2735bTg/hi2735bTg>; ir937Tg ZDB-PUB-161203-3
- wnt9a (wingless-type MMTV integration site family, member 9A): (disrupted) wnt9a<zf754/zf754>; ir937Tg ZDB-PUB-161203-3
- xylt1 (xylosyltransferase I): (premature) xylt1<b1128/b1128> (TU) ZDB-PUB-070625-12
